Disease: functional colonic disease
Species: Drosophila melanogaster
Database: Alliance of Genome Resources disease annotations
Description: Chronic or recurrent colonic disorders without an identifiable structural or biochemical explanation. The widely recognized IRRITABLE BOWEL SYNDROME falls into this category.
Identifier: DOID:3877
Synonyms: functional colonic diseases
Parent terms: is a colonic disease
Child terms with annotated genes: irritable bowel syndrome (12)
Evidence codes: IEA electronic annotation

Associated genes (2):
- Dh44-R1 (Diuretic hormone 44 receptor 1): marker via orthology, IEA based on Crhr1 (Rno), Crhr2 (Rno)
- Dh44-R2 (Diuretic hormone 44 receptor 2): marker via orthology, IEA based on Crhr1 (Rno)

Further genes annotated to more specific terms (10):
5-HT7, Eph, Ephrin, ERp60, kay, key, Mondo, Nos, SecCl, sta
